Organism: Danio rerio
Source: Gene Ontology annotations
Aspect: biological process
Evidence codes: IMP mutant phenotype

Genes annotated directly (1):
- abcc12 (ATP binding cassette subfamily C member 12): acts upstream of or within, IMP PMID:33771553

GO term: regulation of cholangiocyte apoptotic process
Any process that modulates the frequency, rate or extent of cholangiocyte apoptotic process.
Identifier: GO:1904192
Synonyms: regulation of epithelial cell of bile duct apoptotic process
Parent terms: is a regulation of epithelial cell apoptotic process
Regulates: regulates cholangiocyte apoptotic process
